Organism: Homo sapiens
Source: miEAA, miRTarBase mature

microRNAs (3):
hsa-miR-215-5p, hsa-miR-92b-3p, hsa-miR-192-5p

microRNA set: MEX3B
